Relations of Homo sapiens CYFIP2 in MSigDB transcription factor motif sets, through Pathway Commons

CYFIP2 has its expression controlled by ATP12A; HNF1A; LEF1; MYOD1; PAX4; POU1F1; POU6F1; PRRX2; VSX1.